# Esr1

Organism: Mus musculus
Source: miEAA, miRTarBase mature

microRNAs (2):
- mmu-miR-216a-5p
- mmu-miR-125b-1-3p
